NSC119913
Homo sapiens, DSigDB

Evidence: PubChem bioassay activity

Targets (3):
- HSPA8 (heat shock protein family A (Hsp70) member 8): IC50 5.58 uM
- RNASEH1 (ribonuclease H1)
- HSPA1A (heat shock protein family A (Hsp70) member 1A): IC50 0.634 uM
